mitochondrial transmembrane transport
Xenopus laevis, Gene Ontology annotations

The process in which a solute is transported from one side of a membrane to the other into, out of or within a mitochondrion.

Identifier: GO:1990542
Parent terms: is a mitochondrial transport; is a transmembrane transport
Child terms with annotated genes: import into the mitochondrion (13); mitochondrial L-ornithine transmembrane transport (2)
Aspect: biological process
Evidence codes: IEA electronic annotation

Genes annotated directly (2):
- slc25a39.L (solute carrier family 25 member 39 L homeolog): acts upstream of or within, IEA
- slc25a40.L (solute carrier family 25 member 40 L homeolog): acts upstream of or within, IEA

Further genes annotated to more specific terms (15):
- mpc1.S (mitochondrial pyruvate carrier 1 S homeolog)
- mpc2.S (mitochondrial pyruvate carrier 2 S homeolog)
- pam16.L (presequence translocase associated motor 16 L homeolog)
- pam16.S (presequence translocase associated motor 16 S homeolog)
- slc25a29.L (solute carrier family 25 (mitochondrial carnitine/acylcarnitine carrier), member 29 L homeolog)
- slc25a29.S (solute carrier family 25 (mitochondrial carnitine/acylcarnitine carrier), member 29 S homeolog)
- timm21.L (translocase of inner mitochondrial membrane 21 homolog L homeolog)
- timm21.S (translocase of inner mitochondrial membrane 21 homolog S homeolog)
- timm23.L (translocase of inner mitochondrial membrane 23 homolog L homeolog)
- timm44.S (translocase of inner mitochondrial membrane 44 homolog S homeolog)
- tomm20.S (translocase of outer mitochondrial membrane 20 homolog S homeolog)
- tomm40.L (translocase of outer mitochondrial membrane 40 homolog L homeolog)
- tomm40.S (translocase of outer mitochondrial membrane 40 homolog S homeolog)
- tomm40l.S (translocase of outer mitochondrial membrane 40 homolog-like S homeolog)
- tomm7.L (translocase of outer mitochondrial membrane 7 homolog L homeolog)
